# MP_POLYCYTHEMIA

Organism: Mus musculus
Source: MSigDB 2026.2.Mm, Mammalian Phenotype Ontology

an excess of circulating red blood cells

Members (11):
- Jak2 (Janus kinase 2)
- Bpgm (2,3-bisphosphoglycerate mutase)
- Slc40a1 (solute carrier family 40 (iron-regulated transporter), member 1)
- Vhl (von Hippel-Lindau tumor suppressor)
- Dcc (DCC netrin 1 receptor)
- Epas1 (endothelial PAS domain protein 1)
- Kit (Kit proto-oncogene receptor tyrosine kinase)
- Pla2g4a (phospholipase A2, group IVA (cytosolic, calcium-dependent))
- Egln1 (egl-9 family hypoxia-inducible factor 1)
- Epor (erythropoietin receptor)
- Ank1 (ankyrin 1, erythroid)

Exact source: MP:0002872
